# DMRT3 (doublesex and mab-3 related transcription factor 3)

Organism: Homo sapiens
Source: ChEA3 tissue library, adipose
Content: genes co-expressed with the factor in samples of this tissue

Co-expressed genes (300):
SUN1, ITIH5, ADGRF5, ABLIM1, DIPK2B, PECAM1, ANKRD29, BTNL9, A2M, CHRDL1, ITGA1, EPAS1, KLF11, CRY2, PALMD, EZH1, GOLGA8A, EFCAB14, EFNA1, OGA, CBX7, GIMAP8, STX16, STAT5B, SEMA3G,
ENPP4, SNX1, MARK1, GOLGA8N, SLC25A27, IKBKB, ADGRL4, CD300LG, SPARCL1, SHE, LIMCH1, NR1D2, ARHGEF7, GPC3, CALM1, NLRP1, MFNG, MT-CO1, DSG2, SORBS1, PTPRB, ZMAT1, AQP7, ZNF251, MMRN2,
HLA-E, MT-ND4, GOLGA8J, CYYR1, AMY2B, ADCY6, PCMTD2, AGO4, PDE2A, NEURL1B, COL25A1, TNN, C1orf115, N4BP2L1, FAM107B, PARM1, EPB41L2, SLC5A4, NEK3, SAP30L, GIMAP6, AIF1L, CDH5, FOXJ3, DYNC1LI2,
SLC26A7, MTURN, C6orf141, TMEM273, SUCNR1, ZNF204P, ZNF700, DENND11, CD46, ZNF83, DDX42, RP13-104F24.1, RASSF3, MAN2A2, DPY19L2, MYCT1, PHF10, MT-ND2, KLF8, SV2B, MT-ND1, KHNYN, PMEPA1, ADAM22, CCDC85A,
RIMKLB, CARD8, ARGLU1, RAPGEF3, CD36, PCDHB4, LPGAT1, ERG, ZNF224, LDB2, MCAM, ARHGEF15, FREM1, GABRE, PCDHB15, CEP68, FOXO4, MT-CYB, DDX17, USP4, MTUS1, F11R, GATAD1, WSB1, SCUBE2,
VIP, POLI, SCN11A, MYZAP, GNS, ABCA5, NAB1, ARHGEF6, CTD-2224J9.8, RRN3P1, TNIP1, KLHL14, TEK, LPAR6, LUC7L2, FLI1, EMCN, CNTNAP3B, ECM2, KLHL3, CD164, MYO5C, CLU, TSPAN12, SOX7,
MEOX2, LRCH1, ZNF662, SCN4B, ETV3, TGFBR2, TEF, GPRASP1, HMGB3P10, ANKRD10, POU6F1, BCL2L2, CD93, ANGPTL2, LHX6, CAT, ABLIM3, NOSTRIN, ALS2CL, MT-ND5, CTNND1, SRSF11, NHLRC3, RGS5, GPIHBP1,
PIK3CB, ELMOD3, CD34, FGD5, AHSA2P, CDRT4, RBM6, CA4, SH3BGRL2, HNRNPH1, CYP26B1, ZNF182, ATG14, NTRK2, ALDH2, TMEM37, SELENOP, KCNIP2, PKP1, IGIP, CCDC82, TM4SF18, FHL1, ACCS, CAVIN1,
HHEX, TGOLN2, AFDN, CAPN11, GIPC3, DDHD2, LRATD2, FBXO3, POGZ, FNBP4, RNPC3, FAM124B, ENPEP, TARBP1, DPY19L2P1, ZDHHC17, FLT1, ESAM, VLDLR, PSAT1P3, ZBTB14, EEF2K, SYTL4, RAPGEF5, KDR,
CRYGS, FMNL2, CAV1, CCDC3, DNAAF9, S1PR1, ANXA1, CES1, NDRG2, INHBB, SKAP2, HNMT, LIMA1, ARPIN, NLGN4X, ITGB1BP1, HOXB3, GNG2, CRTAP, EOGT, ARAP3, CTDSP2, GOLGA6L4, MLLT6, TXNIP,
KL, TIMP3, PABIR2, RCOR3, CREBL2, TTLL3, GABBR1, ETS1, MYOM1, RBM17, PHC1, RNF146, PLEKHH2, CCL14, PPP4R1L, TRPC6, RBM26, PRPF3, CREBZF, SYNPO, DMTF1, CMKLR1, F8, GUCY1B1, TACC1,
LRRC8C, TMEM178A, RBM5, UBC, TAL1, UACA, ANO1, NOTCH4, HMGB1, HP1BP3, ATXN1L, PTPN21, LRRC70, PTGER3, RNF38, ROBO4, KMT5B, DNASE1L3, GPR160, NOD1, REV1, DMRT2, VWF, MT-ND6, PTPN18
